# regulation of T cell migration

Organism: Homo sapiens
Source: Harmonizome dataset GO Biological Process Annotations 2025
Set type: biological process
Association: gene-biological process associations from curated gene annotations
Measurement: association by literature curation

Any process that modulates the frequency, rate or extent of T cell migration. (Gene Ontology, GO_2000404)

Genes (27):
- ABL1 (ABL proto-oncogene 1, non-receptor tyrosine kinase)
- ABL2 (ABL proto-oncogene 2, non-receptor tyrosine kinase)
- AIF1 (allograft inflammatory factor 1)
- AIRE (autoimmune regulator)
- APOD (apolipoprotein D)
- APP (amyloid beta precursor protein)
- CCL20 (C-C motif chemokine ligand 20)
- CCL21 (C-C motif chemokine ligand 21)
- CCL5 (C-C motif chemokine ligand 5)
- CCR6 (C-C motif chemokine receptor 6)
- CD200 (CD200 molecule)
- CD200R1 (CD200 receptor 1)
- CD69 (CD69 molecule)
- CXCL10 (C-X-C motif chemokine ligand 10)
- CXCL12 (C-X-C motif chemokine ligand 12)
- DOCK8 (dedicator of cytokinesis 8)
- GPR15LG (G protein-coupled receptor 15 ligand)
- LGALS9 (galectin 9)
- LRCH1 (leucine rich repeats and calponin homology domain containing 1)
- P4HB (prolyl 4-hydroxylase subunit beta)
- PPP1R9B (protein phosphatase 1 regulatory subunit 9B)
- PYCARD (PYD and CARD domain containing)
- RHOA (ras homolog family member A)
- RIPOR2 (RHO family interacting cell polarization regulator 2)
- SPNS2 (SPNS lysolipid transporter 2, sphingosine-1-phosphate)
- TMEM102 (transmembrane protein 102)
- TNFRSF14 (TNF receptor superfamily member 14)

Link: http://amigo.geneontology.org/amigo/term/GO:2000404
